# kidney cortex cyst

Organism: Mus musculus
Source: Mouse Genome Informatics, Mammalian Phenotype annotations of single-gene genotypes

presence of one or more abnormal membranous sacs in the kidney cortex

Genes whose perturbation gives this phenotype (37):
- Vhl (von Hippel-Lindau tumor suppressor): Vhl<tm1.1Wkr>/Vhl<+> PMID:19252526
- Pde1a (phosphodiesterase 1A, calmodulin-dependent): Pde1a<em1Cjwa>/Pde1a<em1Cjwa> PMID:28750036; Pde1a<em2Cjwa>/Pde1a<em2Cjwa> PMID:28750036
- Mafb (MAF bZIP transcription factor B): Mafb<tm1Jeng>/Mafb<tm1Jeng> PMID:16847325
- Nek1 (NIMA (never in mitosis gene a)-related expressed kinase 1): Nek1<kat>/Nek1<kat> PMID:10589692; Nek1<kat-2J>/Nek1<kat-2J> PMID:9070925
- Glis3 (GLIS family zinc finger 3): Glis3<tm1Hiha>/Glis3<tm1Hiha> PMID:19481545
- Tns1 (tensin 1): Tns1<tm1Efu>/Tns1<tm1Efu> PMID:9087448
- Gpc3 (glypican 3): Gpc3<tm1Arge>/Y PMID:11846487
- Bdkrb2 (bradykinin receptor, beta 2): Bdkrb2<tm1Jfh>/Bdkrb2<tm1Jfh> PMID:11015607
- Nek8 (NIMA (never in mitosis gene a)-related expressed kinase 8): Nek8<jck>/Nek8<jck> PMID:12405636
- Mks1 (MKS transition zone complex subunit 1): Mks1<krc>/Mks1<krc> PMID:19776033
- Cys1 (cystin 1): Cys1<cpk>/Cys1<cpk> PMID:11004214
- Arhgap35 (Rho GTPase activating protein 35): Arhgap35<m1Bchd>/Arhgap35<m1Bchd> PMID:26859289
- Uox (urate oxidase): Uox<tm1Bay>/Uox<tm1Bay> PMID:8290593
- Gdnf (glial cell line derived neurotrophic factor): Gdnf<tm1Lmgd>/Gdnf<+> PMID:12574104
- Wt1 (WT1 transcription factor): Wt1<tm1Mlh>/Wt1<+> PMID:18040647
- Crim1 (cysteine rich transmembrane BMP regulator 1): Crim1<Gt(KST264)Byg>/Crim1<Gt(KST264)Byg> PMID:17460146
- Fryl (FRY like transcription coactivator): Fryl<Gt(Ayu21-T312)Imeg>/Fryl<Gt(Ayu21-T312)Imeg> PMID:29409347
- Slc2a9 (solute carrier family 2 (facilitated glucose transporter), member 9): Slc2a9<tm1.2Thor>/Slc2a9<tm1.2Thor> PMID:19706426
- Invs (inversin): Invs<inv>/Invs<inv> PMID:15213262
- Bicc1 (BicC family RNA binding protein 1): Bicc1<jcpk>/Bicc1<jcpk> PMID:8887273
- Tmem218 (transmembrane protein 218): Tmem218<Gt(OST40451)Lex>/Tmem218<Gt(OST40451)Lex> PMID:25161209
- Pcnt (pericentrin (kendrin)): Pcnt<Gt(RRU388)Byg>/Pcnt<Gt(RRU388)Byg> PMID:25220058
- Cep290 (centrosomal protein 290): Cep290<Gt(CC0582)Wtsi>/Cep290<Gt(CC0582)Wtsi> PMID:24946806
- Ptgs2 (prostaglandin-endoperoxide synthase 2): Ptgs2<tm1Jed>/Ptgs2<tm1Jed> PMID:11115063; Ptgs2<tm1Unc>/Ptgs2<tm1Unc> PMID:11115063
- Bcl2 (B cell leukemia/lymphoma 2): Bcl2<tm1Sjk>/Bcl2<tm1Sjk> PMID:7840250
- Pkd1 (polycystin 1, transient receptor potential channel interacting): Pkd1<tm1Jzh>/Pkd1<tm1Jzh> PMID:9326937
- Glis2 (GLIS family zinc finger 2): Glis2<tm1Tre>/Glis2<tm1Tre> PMID:17618285
- Aqp11 (aquaporin 11): Aqp11<tm1Lex>/Aqp11<tm1Lex> PMID:16107722
- Dzip1l (DAZ interacting protein 1-like): Dzip1l<warpy>/Dzip1l<warpy> PMID:28530676
- Sdccag8 (serologically defined colon cancer antigen 8): Sdccag8<Gt(OST40418)Lex>/Sdccag8<Gt(OST40418)Lex> PMID:24722439; Sdccag8<em1Lji>/Sdccag8<em1Lji> PMID:35503560; Sdccag8<em2Lji>/Sdccag8<em2Lji> PMID:35503560
- Cdkn2c (cyclin dependent kinase inhibitor 2C): Cdkn2c<tm1Bbd>/Cdkn2c<tm1Bbd> PMID:10880462
- Pkd2 (polycystin 2, transient receptor potential cation channel): Pkd2<tm1Som>/Pkd2<tm1Som> PMID:9568711; Pkd2<tm2Som>/Pkd2<tm2Som> PMID:10615132; Pkd2<tm1Dwo>/Pkd2<tm1Dwo> PMID:12062060
- Inpp5e (inositol polyphosphate-5-phosphatase E): Inpp5e<tm1.2Ssch>/Inpp5e<tm1.2Ssch> PMID:19668215
- Chrna3 (cholinergic receptor, nicotinic, alpha polypeptide 3): Chrna3<tm1Bay>/Chrna3<tm1Bay> PMID:10318955
- Wwtr1 (WW domain containing transcription regulator 1): Wwtr1<tm1Benj>/Wwtr1<tm1Benj> PMID:17636028
- Nphs1 (nephrosis 1, nephrin): Nphs1<tm1Ktry>/Nphs1<tm1Ktry> PMID:11136707
- Ovol1 (ovo like zinc finger 1): Ovol1<tm1Efu>/Ovol1<tm1Efu> PMID:9808631

Identifier: MP:0000522
Synonyms: cystic kidney cortex; cystic renal cortex; cysts in kidney cortex; kidney cortex cysts; renal cortex cyst; renal cortex cysts
Parent terms: is a abnormal kidney cortex morphology; is a kidney cyst
